decreased cellular respiration
Schizosaccharomyces pombe, PomBase single-locus phenotype annotations

A cellular process phenotype observed in the vegetative growth phase of the life cycle in which the occurrence of cellular respiration is decreased.

Identifier: FYPO:0000342
Synonyms: decreased cellular respiration during vegetative growth; decreased respiratory metabolism; reduced cellular respiration
Parent terms: is a abnormal cellular respiration

Genes whose perturbation gives this phenotype (15):
- bot1 (mitochondrial ribosomal protein subunit S45): bot1-GFP (fusion_or_chimera, Not assayed or wild type, Other) PMID:18245278
- coq8 (protein kinase COQ8): coq8delta (deletion, cell growth assay) PMID:21818608
- gpa2 (heterotrimeric G protein alpha-2 subunit Gpa2): gpa2-R176H (amino_acid_mutation, Not assayed or wild type, Substance quantification) PMID:19266076
- lon1 (Lon protease): lon1delta (deletion, Other) PMID:35820914
- mmd1 (deoxyhypusine hydroxylase): mmd1delta (deletion, Other) PMID:14767070
- mrh5 (RNA helicase): mrh5-E262A (amino_acid_mutation, Not assayed or wild type, cell growth assay) PMID:38499152; mrh5delta (deletion, cell growth assay) PMID:38499152; mrh5-D261A (amino_acid_mutation, Not assayed or wild type, cell growth assay) PMID:38499152
- msp1 (dynamin family GTPase Msp1): msp1delta (deletion, Enzyme assay data) PMID:9790976
- pgr1 (glutathione reductase Pgr1;glutathione-disulfide reductase Pgr1): pgr1+ (wild_type, Knockdown, Substance quantification) PMID:16950927
- php2 (CCAAT-binding factor complex subunit Php2): php2delta (deletion, Substance quantification) PMID:23832353
- ppr2 (PPR repeat-containing protein Ppr2): ppr2delta (deletion, cell growth assay) PMID:38499131
- ptc4 (mitochondrial serine/threonine protein phosphatase PP2C catalytic subunit Ptc4): ptc4-R8A,R10A,R27A (amino_acid_mutation, Not assayed or wild type, Substance quantification) PMID:22139357
- sod2 (manganese superoxide dismutase): sod2delta (deletion, Enzyme assay data) PMID:26507459
- sty1 (mitogen-activated protein kinase Sty1): sty1delta (deletion, Substance quantification) PMID:22139357
- tsf1 (translation elongation factor EF-Ts Tsf1): tsf1-asd5 (nucleotide_insertion, Not assayed or wild type, cell growth assay) PMID:15695360
- yta12 (m-AAA protease Yta12): yta12delta (deletion, Other) PMID:35820914
